Organism: Saccharomyces cerevisiae S288C
Source: Alliance of Genome Resources disease annotations
Evidence codes: IEA electronic annotation

Associated genes (2):
- VPS70 (putative zinc metalloprotease): implicated via orthology, IEA based on TFRC (Hsa)
- TRE2 (putative zinc metalloprotease): implicated via orthology, IEA based on TFRC (Hsa)

Disease: immunodeficiency 46
A combined T cell and B cell immunodeficiency characterized by hypo- or agammaglobulinemia, normal lymphocyte counts, intermittent neutropenia, intermittent thrombocytopenia, decreased numbers of memory B cells, impaired immunoglobulin class-switching, and decreased proliferative responses of T cells that has material basis in homozygous or compound heterozygous mutation in the TFRC gene on chromosome 3q29.
Identifier: DOID:0111948
Synonyms: CID due to TFRC deficiency; combined immunodeficiency due to TFRC deficiency; IMD46; TFRC-related combined immunodeficiency; TFRC-RELATED CONDITION
Parent terms: is a autosomal recessive disease; is a combined T cell and B cell immunodeficiency
